bacterial-type flagellum part
Homo sapiens, Enrichr library Jensen COMPARTMENTS

Set type: proteins located in a subcellular compartment
Resource: http://compartments.jensenlab.org/

Genes (53):
AGL, CD4, CD79A, CELA3A, CELA3B, CLPP, CLPX, CRISP1, CTRL, CXCL8, DAZAP2, DMTN, EEF1A1, EXOSC5, FEM1B, FKBP2, FLII, GALE, GRPEL1, GTPBP1, HAP1, HDAC11, HSPD1, HSPE1, INHA,
KCMF1, LARS1, LARS2, LIPH, MYOM2, NAIP, NFYB, NLRC4, PVR, PYDC1, RHOBTB2, RPA1, RRP8, S100A8, SERPINA4, SMOX, SOCS3, SPDEF, SPI1, SPICE1, TJAP1, TLR5, TP53INP1, TWIST1, VDAC1,
WRNIP1, XK, YJU2B
